# DLK

Organism: Homo sapiens
Source: Harmonizome dataset Kinase Library Serine Threonine Kinome Atlas
Set type: kinase
Association: substrate-kinase associations from high-thorughput phosphoproteomics data
Measurement: protein phosphorylation by PSPA

mitogen-activated protein kinase kinase kinase 12. This gene encodes a member of the serine/threonine protein kinase family. This kinase contains a leucine-zipper domain and is predominately expressed in neuronal cells. The phosphorylation state of this kinase in synaptic terminals was shown to be regulated by membrane depolarization via calcineurin. This kinase forms heterodimers with leucine zipper containing transcription factors, such as cAMP responsive element binding protein (CREB) and MYC, and thus may play a regulatory role in PKA or retinoic acid induced neuronal differentiation. Alternatively spliced transcript variants encoding different proteins have been described.[provided by RefSeq, Jul 2010] (NCBI Entrez Gene Database, 7786)

Genes (100):
TNS1, PKP2, CD5, AIP, GJA1, INTS13, PCLO, NEO1, CLTC, PRKAG3, LRFN4, RPTOR, EHBP1, REPS1, PCDH7, IRS2, SDCBP, FLII, SLC20A2, CTNNB1, BCL7C, PNISR, OGG1, NCOR1, PTPRB,
MLPH, SRGAP2, STYX, AMOT, SHROOM3, SHROOM2, TBC1D31, SPRY2, NADK, EIF4B, ETFDH, WIPF2, GLI2, ATP2B4, ZBTB11, UNG, MAZ, PAK6, PHLPP2, PLEKHA5, PLEKHA6, SLC9A1, IWS1, DVL1, SPATS2,
COBLL1, CDR2L, CCM2, SKAP2, MET, TSPAN10, KPNA6, F2R, BMP2K, RBSN, BLVRA, SYNM, STXBP5L, POF1B, KIDINS220, ANKS1A, ADCY5, EDC3, NHSL3, CARMIL2, GARRE1, CAMSAP1, MKNK1, DVL3, CHRM1,
CTNND1, MLF1, MYO1F, MYO1E, CAMSAP2, PLEKHM3, TMEM123, STX4, KIF2C, EVL, GANAB, THSD1, ARHGEF26, DCLRE1C, CD84, DLG1, PTPN5, ADAM22, DTNBP1, PPIP5K1, MED1, MDN1, DEF6, PFKFB2, RAB25
